Papillary serous cystadenocarcinoma
Homo sapiens, DisGeNET, all sources

UMLS: C0334359
Class: Neoplastic Process

Score below 0.1, mostly text-mined (28):
- BRCA1 (BRCA1 DNA repair associated)
- TP53 (tumor protein p53)
- BRAF (B-Raf proto-oncogene, serine/threonine kinase)
- CEACAM5 (CEA cell adhesion molecule 5)
- ABCB1 (ATP binding cassette subfamily B member 1)
- AFP (alpha fetoprotein)
- BRCA2 (BRCA2 DNA repair associated)
- CLU (clusterin)
- ERBB2 (erb-b2 receptor tyrosine kinase 2)
- FGF3 (fibroblast growth factor 3)
- FOXA1 (forkhead box A1)
- MDM4 (MDM4 regulator of p53)
- ABCC1 (ATP binding cassette subfamily C member 1 (ABCC1 blood group))
- MSH3 (mutS homolog 3)
- MAPK8 (mitogen-activated protein kinase 8)
- WT1 (WT1 transcription factor)
- HMGA2 (high mobility group AT-hook 2)
- ABCC3 (ATP binding cassette subfamily C member 3)
- DKK1 (dickkopf Wnt signaling pathway inhibitor 1)
- TBC1D9 (TBC1 domain family member 9)
- DDIT4 (DNA damage inducible transcript 4)
- INTS2 (integrator complex subunit 2)
- MAP1LC3A (microtubule associated protein 1 light chain 3 alpha)
- MUC16 (mucin 16, cell surface associated)
- ERVK-2 (endogenous retrovirus group K member 2)
- ERVK-12 (endogenous retrovirus group K member 12)
- ERVK-22 (endogenous retrovirus group K member 22)
- ERVK-11 (endogenous retrovirus group K member 11)
